# Cytomegalovirus

Organism: Sus scrofa
Source: miEAA, MNDR mature

microRNAs (50):
- ssc-miR-215
- ssc-miR-1307
- ssc-miR-15a
- ssc-miR-195
- ssc-miR-22-3p
- ssc-let-7g
- ssc-miR-744
- ssc-miR-542-3p
- ssc-miR-10a-3p
- ssc-miR-20a-5p
- ssc-miR-192
- ssc-miR-15b
- ssc-miR-146a-5p
- ssc-miR-148a-3p
- ssc-let-7c
- ssc-miR-361-3p
- ssc-miR-139-5p
- ssc-miR-155-5p
- ssc-miR-193a-5p
- ssc-miR-32
- ssc-miR-196b-5p
- ssc-miR-2320-5p
- ssc-miR-125b
- ssc-miR-19b
- ssc-miR-19a
- ssc-miR-148b-3p
- ssc-miR-31
- ssc-miR-769-5p
- ssc-miR-30c-3p
- ssc-miR-185
- ssc-miR-378
- ssc-miR-27b-3p
- ssc-miR-101
- ssc-miR-361-5p
- ssc-miR-423-5p
- ssc-miR-23a
- ssc-miR-29c
- ssc-miR-340
- ssc-miR-99b
- ssc-miR-142-3p
- ssc-miR-128
- ssc-miR-210
- ssc-miR-28-5p
- ssc-let-7d-5p
- ssc-miR-24-3p
- ssc-miR-143-3p
- ssc-miR-1
- ssc-miR-194b-5p
- ssc-miR-98
- ssc-miR-18a
